microRNA set: regulation of microvillus assembly (GO:0032534)
Species: Mus musculus
Database: miEAA, GO Annotations indirect mature

microRNAs (16):
- mmu-miR-124-3p
- mmu-miR-141-3p
- mmu-miR-145a-5p
- mmu-miR-297b-3p
- mmu-miR-323-3p
- mmu-miR-329-3p
- mmu-miR-345-3p
- mmu-miR-362-3p
- mmu-miR-411-5p
- mmu-miR-466a-3p
- mmu-miR-466d-3p
- mmu-miR-466e-3p
- mmu-miR-466n-3p
- mmu-miR-467g
- mmu-miR-669f-3p
- mmu-miR-669m-3p
